Gene set: PMC6961210-mmc4.xlsx-Esophagus DOWN-Ensembl Gene ID
Species: Homo sapiens
Database: Enrichr library Rummagene signatures
Study: PMC6961210
Set type: gene sets mined from supplementary tables of open-access papers
Resource: https://rummagene.com/

Labelled down (685):
UBB, TFAP4, PREB, PNKP, EDN2, FANCE, RRP1B, ENOPH1, TRAP1, CLTC, PNPLA8, H4C3, EOLA1, H1-2, ARPIN, SLC4A11, COPA, CIART, FAM241B, OVOL2, SPAG5, THEM5, ARSJ, MCM4, GTF3C5,
PPP1R15B, RBMX, PCNX3, TOGARAM1, SIAH2, GTF2H1, CDKN2A, ESPL1, H4C13, SNRNP40, DHFR2, EBNA1BP2, LMCD1, FTSJ3, IBA57, SPARC, RPUSD2, TUBD1, COL4A3, HELLS, HSPA5, TNFRSF12A, EIF3G, FAM86B2, COL8A2,
CCT6A, RPL17, OXTR, GEMIN4, CCT3, DHX32, CTNNBL1, WDR4, ITGA10, DVL1, WDR5, ZC3H12A, NELFCD, LARS2, RABGGTB, SMAD6, TARS2, DHX37, AFG3L2, WDR81, GAPVD1, HBD, EDA2R, PARP1, ALG1L2,
VCL, APEX1, IER5L, ABT1, ATG101, CEP112, PIM3, KLF10, CBX2, MTHFD1L, BACH2, SDHA, CCT2, TUBB4B, NKAPL, KRT6C, HSPA9, RRP1, NMD3, CLP1, LRRC59, MPLKIP, PSMD2, SND1, TNFRSF10D,
SPIDR, FOXM1, KRT6B, WDR3, CEBPB, GNL2, EIF4A1, SLC39A1, DCAF4, MARS2, CCT7, ZNF622, GET4, NUFIP1, ACLY, TOMM40, EARS2, POLR1E, TANC1, FOXS1, PLCD3, LONP1, ZFP64, CCT4, ANGPTL7,
PHF5A, SLC3A2, ASPRV1, ULBP2, HPDL, HCAR2, PPP1R16A, WDR45, CUEDC1, ANAPC2, FBXO5, SNU13, KANSL1, QPCTL, GTF2F2, SIK1, SACK1C, PELO, EFTUD2, KPRP, H4C16, SREBF1, IPO5, DCAF4L1, GANAB,
SDR9C7, EPHA2, SRSF9, PHF23, ARHGAP11A, NOP16, ABCF2-H2BK1, DDX21, NTN4, ITGBL1, SLC22A5, FHDC1, AARS2, SUN1, MEAK7, ISG15, TUBB6, CAPN2, GPC1, UQCC4, SLC25A3, NOC2L, IRAK2, FERMT2, GRSF1,
ABCB6, SF3B2, TRIM28, DNAAF5, HGS, KRT16, HRH1, MCM2, TMEM45A, INTS5, PLEKHG4, FOCAD, EEF2KMT, SLC16A3, FRG1, SNRNP200, GFM1, NF2, H4C14, DIAPH3, WDR31, DDB1, H2BC13, ACTN4, SMS,
RNF207, CD207, PPM1G, CTPS1, MICB, TICAM1, ERBB2, EGR2, TNFRSF10A, VARS1, ARSK, COX14, MCM6, MORC4, RAET1L, HNRNPU, TUBA4A, UTP23, EIF5, SPIRE1, HEXIM2, MAFK, PUM3, CCT5, UBC,
RNMT, KLK5, SYNC, PFAS, PPARGC1B, EVA1C, SMPD4, GNB1L, DHX8, KYAT1, FAM124B, FGF2, ATG5, SH2D1A, IER3, DNAJA2, ATF3, RCC1, MYOC, PLK2, QTRT2, PRPSAP2, FKBPL, POP1, TTI2,
ZFYVE1, CKS2, NOM1, CD55, DDIT3, YPEL4, PLK1, LY6G6C, ID3, INCENP, EGLN3, ZNF174, DPH2, ALDH3B1, CDK10, ITGA3, ATF4, NSUN2, CAVIN1, NHP2, DCAF4L2, NUP85, PNP, MCM9, H4C1,
HAUS2, TRAPPC4, TFAP2C, BRIX1, BUD23, CAV1, VANGL1, ULK1, TNFRSF10C, KRTDAP, TMEM107, TMEM70, POLA1, ABCF2, CALD1, ARSI, SHQ1, MCAT, ZMAT2, TNFRSF10B, HPS6, BCL2L2, LTBR, WNT5A, INPPL1,
NIPAL4, RFC2, EDC4, HEPHL1, POLD2, CYTH3, NSDHL, TUBA1B, TSR1, TRAPPC3, PES1, KLHL21, MIGA2, NUP188, ELANE, RAB40A, HBEGF, ACAP3, MYBBP1A, ZNF367, ANXA5, CHPF2, ZMAT5, BCAR1, HEATR6,
PTGDS, CHST7, PRL, CTSG, IL1B, ABCC3, IL36RN, HERPUD1, TTI1, RRP9, NGF, DHFR, BCAR3, GLIS2, MFAP1, RNF150, GTPBP3, PSPC1, ZGPAT, HDGF, NR4A1, AVPI1, RNF39, OSMR, KIF22,
H4C12, UBXN1, BCAS3, P4HA2, ITGA11, NRBF2, EIF1, H2AC4, SPINK6, HCFC1, IFRD2, PHB1, CPED1, NOL11, SNRNP25, PKMYT1, FSTL3, PLXNB2, SRSF7, JMJD6, MYBL2, HCAR3, RAD54L, PRMT5, PRELID1,
H4C6, DVL1P1, TFB2M, ETS2, SNRPD3, H2AC8, MRPS23, PCLAF, FTSJ1, VAV2, CLK4, SUSD2, NME2P1, CCDC51, LCA5, SPSB1, THOP1, OXCT1, CDH23, E2F7, POLR1B, AMDHD2, UAP1L1, NRF1, NAV2,
CLCF1, HDHD5, WDR43, ARHGAP10, CCDC186, MRNIP, PRPF8, DPP3, PDXK, CNOT10, CDCA5, H2BC5, PMPCA, SPATS2, ADAM9, BMP4, GTF2F1, MYO1E, PRPF4, JOSD1, KLHL17, RASIP1, HEATR1, MAB21L3, DLST,
EIF4G1, TP53INP2, LIF, GREM1, IFRD1, EPRS1, H4C2, RRS1, NECAB3, PHF19, FUBP3, HDGFL2, TAGLN, C1QBP, SRGN, IGF1R, SH3GLB2, MRPL16, PPP1R14A, GCN1, PUF60, AHRR, WFDC5, PLXNA3, MKX,
TOE1, FAF2, RAB40AL, TMCC2, EIF4A3, ITPRIP, BCL2L13, CORO1C, CLPP, NOL6, TUFT1, SERPINE1, RAET1E, UTP3, USP5, KRT6A, PPIF, KPNB1, RPAP1, POLR2H, CTTN, BUD31, SBNO2, NOA1, CRIM1,
ATIC, SHC4, ENTR1, SERPINB12, HNRNPM, KIF18A, ETF1, RAD51, H2BC11, TIMELESS, AMIGO2, FGF10, KIFC3, AMOTL2, SLC25A25, ALYREF, H4C8, TSKU, ERH, CCNF, PFKP, GTPBP4, RSPO3, IGFBP7, ANTXR1,
ULBP3, NOP2, IRS2, DHX9, NME2, LPIN2, CSNK1A1, RRP7A, METTL1, HSPD1, ULBP1, GSR, MED24, HNRNPAB, HBB, SPG7, PLPP2, BMS1, CGAS, RAET1G, MICA, ABL2, ZNF484, USP38, DBR1,
TRPS1, UCK2, FADS3, H4C11, BZW2, TAF6, POLA2, GALNT1, SHC1, ERMAP, SQSTM1, LDLR, FAM86B1, AAR2, FRMD8P1, XPO5, COL8A1, CYP11A1, BYSL, TSLIG3B, VAMP5, MGARP, ARL4D, PSMD14, SPHK1,
BHLHE40, MBD1, RRP7BP, GLP2R, DDX31, NUP62, SAP18, FBXL8, STX18, HCCS, SMURF1, ABCD1, LPCAT1, ARFGAP1, KLRG2, DUSP5, RRP12, H4C4, EOLA2, H2AC25, FKBP9, NUP210, H2AC20, THOC5, NME1-NME2,
STC2, IARS2, KRT2, BZW1, RPP25, MRPL43, SLC35B2, HNRNPF, ARHGAP12, UCKL1, RUVBL2, NXF1, MCM5, SYDE1, AP5Z1, EXOSC4, ST3GAL1, POLDIP3, SF3B3, VCP, XPO7, ARL4A, PPP5C, H4C15, STIP1,
NAIF1, AHCY, WFDC12, PSMC4, ZNF268, DNAJA3, NELFB, FRMD8, LYPD3, SRSF2, GRWD1, FKBP4, LYAR, RAB40B, ARC, TSFM, MRPL49, TBL3, ABL1, LBH, TRUB2, COL4A6, GIPC3, DROSHA, WDR77,
RPL21, POLR3K, TBC1D2, BRMS1, ADM, FOSL1, PPAT, KLC3, PDE4B, RNF121, TMEM201, ECEL1, SF3B4, CLUH, BMP1, RIN1, ABCA12, GRPEL1, INHA, H2AZ1, SH3BP4, TMTC1, TGIF1, H4C9, CAMKMT,
GTF3C1, CDKN1A, IGFBP2, B4GALNT1, HIF1A, HSF1, MAP3K6, ELAC2, TGS1, SLC30A1, ANLN, THAP11, CCDC86, DUSP12, MCAM, PWP2, F3, DDX49, H4C5, VASN, PDCD11, OXSM, NCAPD2, FSCN1, CCN2,
SOCS6, ALG1, TM4SF1, MRPL4, EMC1, CAD, EIF3B, CDK4, AGO2, COL4A4
